# ZNF175 (zinc finger protein 175)

Organism: Homo sapiens
Source: ChEA3, ARCHS4 co-expression library
Content: the 300 genes whose expression follows the factor's most closely across public RNA-seq samples

Co-expressed genes (300):
MAS1L, FUT5, ZFP1, COL11A2P1, SLFN14, TAL1, RPL23AP72, RIPOR3, TAS2R62P, ZNF564, CTCFL, ARL2BPP3, KCNK10, KEL, OR2M4, ZNF487, CDK15, STXBP5, ABCB10P4, CPED1, BMP2K, TMX4, GATA1, LRIG2, ZNF408,
XK, MOB1B, RHAG, PDHA1P1, TAOK1, ARHGAP6, TMEM163, PRAME, LMAN2, SNRPB, CPEB4, MTCO2P33, STON2, ANK1, FABP7, AGK, SLC9B1P3, HERC1, SAGE1, FNIP1, GFI1B, F2RL3, VWDE, NUP214, RHOJ,
PDZD8, OR10Q1, P2RY1, CDC42BPA, UQCRC1, GP6, HEMGN, SSX2IP, FAXDC2, SSX1, CD226, PPP1CA, OR51B4, MPP1, GDPD4, ADRM1, CFL1, CYC1, GTPBP2, RHOXF2, SIGLEC27P, PRELID1, PPP4C, ZNF22, ADAMTS14,
MSH5-SAPCD1, GP1BA, SPTA1, ACRBP, RPL8, CHD9, NFE2, DDI2, COPE, CPA3, FAM178B, SSX3, TPTEP1, ATP6V0A2, PSMA7, ANKRD34C, RWDD2B, AURKAIP1, GLOD5, ZNF595, NUDT4, MTCYBP29, RGS17, ZNF431, ARF5,
GAPVD1, GP9, TMEM135, GMPR, LYL1, CNTN3, GAGE1, MTREX, OR7E19P, AAMP, KCNH2, RHD, WHAMMP2, OR2B6, THOC2, AKR1B1P1, MCUR1, TIAL1, ZMYND8, ESRRB, ALDH1A2, SPN, MLF2, MED6P1, MBNL1,
OSBP2, MS4A2, PUF60, RAPGEF2, ABCB10, SPTB, ZNF445, BTK, H2AC6, GTF2H2, RNF115, NCBP3, PTCRA, YIF1A, TMEM40, SLC39A1, SNX18P27, ETV6, KRT18, ARL6IP4, PFN1, RALY, EIF6, TRIM58, ZNF117,
KIF2A, E2F6P4, LIMS1, DCUN1D1, RASGRP3, ZNF850, STRIP2, THOC1, TRDMT1, RCOR3, CD69, CCT6A3P, HERC2P9, CFAP161, CAVIN2, MRPL28, ZNF24, SMC5, ERMAP, GPATCH2L, ARHGAP18, ATXN2, C1GALT1C1, SMARCB1, MRPL12,
GYPE, UBN2, MBD5, GRAP2, ITGA2B, MPV17L, EEF1D, SLC25A37, SPC25, CR1L, TUBGCP4, USP24, ATAD5, BEND2, COX18, MRPL11, ECHS1, TMEM209, LYRM7, HSD17B10, FAM221A, NAT8B, DDX11L2, ZNF101, ASB3,
NHP2, TMED9, OR51B5, H4C8, NCOA4, SMPD4P1, ARMC8, WHAMMP3, SKA1, TUBB1, PGAM1, DMAC2L, TRIM10, AGPAT2, AQP10, SDF4, CLPTM1, AKR1D1P1, TLK1, MTCO3P46, GYPA, APH1A, SLC8A3, EP300, PRKCB,
YOD1, HBG2, UBAC1, TMEM236, PPIB, NDUFB11, SLC75A1, PARVB, ANKRD10, SUZ12, JRK, PIK3CB, PNISR, PLA2G12A, EMC6, RRM2P3, PSMB7, GNB2, RAB27B, AGO3, LSR, S100A10, CORO1B, PKLR, LRP12,
RHOD, PRDX1, XRRA1, ZNF789, ZNF556, ANKLE1, USP15, PTGS1, VDAC1P5, TPD52L2, PRKAR2B, MYDGF, LEPR, LANCL3, FAR2P4, CHCHD2, KCTD20, CNST, EDF1, ERBIN, PSMC3, TULP2, TMEM147, ZNF506, SPDYC,
MTIF2, DYNC2I2, GCSAML, PRDX5, LRBA, ZBTB8B, MTND3P8, PSMD4, ZNF264, RAB1B, MRPL41, PTGIR, PRMT1, ZNF451, ZNF518A, AKT3, SIGLEC6, AHCY, PHIP, PHKB, PIM1, MAP4K5, CHMP1A, SNAP23, MTHFD2L
